Organism: Mus musculus
Source: Mouse Genome Informatics, Mammalian Phenotype annotations of single-gene genotypes

Genes whose perturbation gives this phenotype (2):
- Ctsg (cathepsin G): Ctsg<tm3.1(PML/RARA)Ley>/Ctsg<+> PMID:20647568; Ctsg<tm2.1(PML/RARA)Ley>/Ctsg<+> PMID:20647568
- Kmt2a (lysine (K)-specific methyltransferase 2A): Kmt2a<tm1(MLL1/ERT)Divo>/? PMID:22516260

Phenotype: increased acute promyelocytic leukemia incidence
higher than normal incidence of cancer characterized by rapid onset of abnormal leukocyte proliferation, manifesting as a severe bleeding disorder from coagulation abnormalities, and bone marrow infiltration of abnormal promyelocytes and myelocytes
Identifier: MP:0004049
Synonyms: increased acute promyelocytic leukaemia incidence
Parent terms: is a increased leukemia incidence
